polynucleotide 5'-phosphatase activity
Danio rerio, Gene Ontology annotations

Catalysis of the reaction: a 5'-phosphopolynucleotide + H2O = a polynucleotide + phosphate.

Identifier: GO:0004651
Parent terms: is a phosphatase activity
Child terms with annotated genes: mRNA 5'-triphosphate monophosphatase activity (1)
Aspect: molecular function
Evidence codes: IBA biological aspect of ancestor

Genes annotated directly (1):
- dusp11 (dual specificity phosphatase 11 (RNA/RNP complex 1-interacting)): enables, IBA

Further genes annotated to more specific terms (1):
- rngtt (RNA guanylyltransferase and 5'-phosphatase)
